Gene set: MYD88
Species: Homo sapiens
Database: Harmonizome dataset MSigDB Cancer Gene Co-expression Modules
Description: myeloid differentiation primary response 88. This gene encodes a cytosolic adapter protein that plays a central role in the innate and adaptive immune response. This protein functions as an essential signal transducer in the interleukin-1 and Toll-like receptor signaling pathways. These pathways regulate that activation of numerous proinflammatory genes. The encoded protein consists of an N-terminal death domain and a C-terminal Toll-interleukin1 receptor domain. Patients with defects in this gene have an increased susceptibility to pyogenic bacterial infections. Alternate splicing results in multiple transcript variants. [provided by RefSeq, Feb 2010] (NCBI Entrez Gene Database, 4615)
Link: http://www.broadinstitute.org/gsea/msigdb/cards/GNF2_MYD88
Set type: co-expressed gene
Association: gene-gene associations by co-expression of genes across collections of microarray samples
Measurement: gene expression by microarray or RNA-seq

Genes (60):
- CYBA (cytochrome b-245 alpha chain)
- GMIP (GEM interacting protein)
- MX2 (MX dynamin like GTPase 2)
- THEMIS2 (thymocyte selection associated family member 2)
- RHOA (ras homolog family member A)
- DAZAP2 (DAZ associated protein 2)
- IQGAP1 (IQ motif containing GTPase activating protein 1)
- OSTF1 (osteoclast stimulating factor 1)
- TCIRG1 (T cell immune regulator 1, ATPase H+ transporting V0 subunit a3)
- MYD88 (MYD88 innate immune signal transduction adaptor)
- DOCK2 (dedicator of cytokinesis 2)
- FMNL1 (formin like 1)
- SH3BGRL3 (SH3 domain binding glutamate rich protein like 3)
- ARPC1B (actin related protein 2/3 complex subunit 1B)
- MAN2B1 (mannosidase alpha class 2B member 1)
- ARPC5 (actin related protein 2/3 complex subunit 5)
- CNPY3 (canopy FGF signaling regulator 3)
- FKBP15 (FKBP prolyl isomerase family member 15)
- LILRA6 (leukocyte immunoglobulin like receptor A6)
- LST1 (leukocyte specific transcript 1)
- SKAP2 (src kinase associated phosphoprotein 2)
- RAB8A (RAB8A, member RAS oncogene family)
- ELF4 (E74 like ETS transcription factor 4)
- LSP1 (lymphocyte specific protein 1)
- RAB5IF (RAB5 interacting factor)
- ITGB2 (integrin subunit beta 2)
- FCER1G (Fc epsilon receptor Ig)
- LILRB1 (leukocyte immunoglobulin like receptor B1)
- PTPRE (protein tyrosine phosphatase receptor type E)
- MCL1 (MCL1 apoptosis regulator, BCL2 family member)
- SELL (selectin L)
- PYCARD (PYD and CARD domain containing)
- ARPC3 (actin related protein 2/3 complex subunit 3)
- TMEM127 (transmembrane protein 127)
- PRKCD (protein kinase C delta)
- ADA2 (adenosine deaminase 2)
- TNFRSF1B (TNF receptor superfamily member 1B)
- PSMB10 (proteasome 20S subunit beta 10)
- CMTM6 (CKLF like MARVEL transmembrane domain containing 6)
- RGS2 (regulator of G protein signaling 2)
- TYROBP (transmembrane immune signaling adaptor TYROBP)
- RPS6KA1 (ribosomal protein S6 kinase A1)
- USP3 (ubiquitin specific peptidase 3)
- STAT6 (signal transducer and activator of transcription 6)
- SH2B3 (SH2B adaptor protein 3)
- CYTH4 (cytohesin 4)
- CASP1 (caspase 1)
- HCLS1 (hematopoietic cell-specific Lyn substrate 1)
- LYN (LYN proto-oncogene, Src family tyrosine kinase)
- CAP1 (cyclase associated actin cytoskeleton regulatory protein 1)
- RIN3 (Ras and Rab interactor 3)
- HLA-B (major histocompatibility complex, class I, B)
- ACTR2 (actin related protein 2)
- PAK2 (p21 (RAC1) activated kinase 2)
- SELPLG (selectin P ligand)
- CYBB (cytochrome b-245 beta chain)
- WAS (WASP actin nucleation promoting factor)
- CORO1A (coronin 1A)
- CD53 (CD53 molecule)
- RNASET2 (ribonuclease T2)
